Organism: Homo sapiens
Source: Enrichr library Rummagene signatures
Set type: gene sets mined from supplementary tables of open-access papers
Resource: https://rummagene.com/

Labelled up (12):
- PIM1 (Pim-1 proto-oncogene, serine/threonine kinase)
- TIPARP (TCDD inducible poly(ADP-ribose) polymerase)
- SERTAD2 (SERTA domain containing 2)
- CYP1A1 (cytochrome P450 family 1 subfamily A member 1)
- TSC22D3 (TSC22 domain family member 3)
- HS3ST1 (heparan sulfate-glucosamine 3-sulfotransferase 1)
- EREG (epiregulin)
- CITED4 (Cbp/p300 interacting transactivator with ED-rich tail 4)
- HBEGF (heparin binding EGF like growth factor)
- AREG (amphiregulin)
- MB21D2 (Mab-21 domain containing 2)
- ATF3 (activating transcription factor 3)

Gene set: PMC7553275-ppat.1008851.s008.xlsx-UP EAEC Genes overlap-Common To All
Study: PMC7553275
